# PD120231

Organism: Homo sapiens
Source: Probes & Drugs

Targets (9):
- AMPC: biochemical pActivity 4.1
- LMNA (lamin A/C): biochemical pActivity 4.9
- MAPK1 (mitogen-activated protein kinase 1): biochemical pActivity 4.4
- FFP: biochemical pActivity 4.6
- RORC (RAR related orphan receptor C): biochemical pActivity 4.6
- MAPT (microtubule associated protein tau): biochemical pActivity 4.8
- ALDH1A1 (aldehyde dehydrogenase 1 family member A1): biochemical pActivity 5.1
- NPSR1 (neuropeptide S receptor 1): biochemical pActivity 4.6
- UBE2N (ubiquitin conjugating enzyme E2 N): biochemical pActivity 4.82
